Malignant Testicular Germ Cell Tumor
Homo sapiens, Harmonizome dataset DisGeNET Gene-Disease Associations

Link: https://www.disgenet.org/browser/0/1/0/C0855197
Set type: disease
Association: gene-disease associations curated from genetic association studies
Measurement: genetic association by data aggregation from genome-wide association and other genetic association studies

Genes (112):
- ARSL (arylsulfatase L)
- MGMT (O-6-methylguanine-DNA methyltransferase)
- APEX1 (apurinic/apyrimidinic endodeoxyribonuclease 1)
- BAG3 (BAG cochaperone 3)
- DNMT1 (DNA methyltransferase 1)
- PSMD10 (proteasome 26S subunit, non-ATPase 10)
- TERT (telomerase reverse transcriptase)
- RNH1 (ribonuclease/angiogenin inhibitor 1)
- ESR1 (estrogen receptor 1)
- DNAH7 (dynein axonemal heavy chain 7)
- FSHB (follicle stimulating hormone subunit beta)
- BCL2 (BCL2 apoptosis regulator)
- KRT20 (keratin 20)
- PTN (pleiotrophin)
- DKK3 (dickkopf Wnt signaling pathway inhibitor 3)
- MS4A1 (membrane spanning 4-domains A1)
- SERPINE1 (serpin family E member 1)
- PDE11A (phosphodiesterase 11A)
- CGB5 (chorionic gonadotropin subunit beta 5)
- GGCT (gamma-glutamylcyclotransferase)
- RLN1 (relaxin 1)
- UQCRC2 (ubiquinol-cytochrome c reductase core protein 2)
- SCGB3A1 (secretoglobin family 3A member 1)
- DNMT3A (DNA methyltransferase 3 alpha)
- SQSTM1 (sequestosome 1)
- BLMH (bleomycin hydrolase)
- KLK4 (kallikrein related peptidase 4)
- ERBB2 (erb-b2 receptor tyrosine kinase 2)
- LARP6 (La ribonucleoprotein 6, translational regulator)
- CYP3A7 (cytochrome P450 family 3 subfamily A member 7)
- CDKN1A (cyclin dependent kinase inhibitor 1A)
- EXO5 (exonuclease 5)
- CLPTM1L (CLPTM1 like)
- SMUG1 (single-strand-selective monofunctional uracil-DNA glycosylase 1)
- GSTK1 (glutathione S-transferase kappa 1)
- TEAD1 (TEA domain transcription factor 1)
- MIF (macrophage migration inhibitory factor)
- INSL3 (insulin like 3)
- NANOG (Nanog homeobox)
- AR (androgen receptor)
- KLK11 (kallikrein related peptidase 11)
- CGB3 (chorionic gonadotropin subunit beta 3)
- CD63 (CD63 molecule)
- CFHR2 (complement factor H related 2)
- KLK13 (kallikrein related peptidase 13)
- MYO5A (myosin VA)
- NDUFS1 (NADH:ubiquinone oxidoreductase core subunit S1)
- GPT (glutamic--pyruvic transaminase)
- BAK1 (BCL2 antagonist/killer 1)
- CTAG1B (cancer/testis antigen 1B)
- HOXA10 (homeobox A10)
- PANX1 (pannexin 1)
- LHCGR (luteinizing hormone/choriogonadotropin receptor)
- RASSF1 (Ras association domain family member 1)
- FSHR (follicle stimulating hormone receptor)
- YARS1 (tyrosyl-tRNA synthetase 1)
- SLC12A9 (solute carrier family 12 member 9)
- MMP9 (matrix metallopeptidase 9)
- ATM (ATM serine/threonine kinase)
- GSTM1 (glutathione S-transferase mu 1)
- CYP3A5 (cytochrome P450 family 3 subfamily A member 5)
- ITPR3 (inositol 1,4,5-trisphosphate receptor type 3)
- KITLG (KIT ligand)
- STK11 (serine/threonine kinase 11)
- EIF2AK3 (eukaryotic translation initiation factor 2 alpha kinase 3)
- TFPI2 (tissue factor pathway inhibitor 2)
- DMRT1 (doublesex and mab-3 related transcription factor 1)
- KIT (KIT proto-oncogene, receptor tyrosine kinase)
- SLCO6A1 (solute carrier organic anion transporter family member 6A1)
- NUP62 (nucleoporin 62)
- GSTP1 (glutathione S-transferase pi 1)
- ERCC4 (ERCC excision repair 4, endonuclease catalytic subunit)
- DCTN4 (dynactin subunit 4)
- HPGDS (hematopoietic prostaglandin D synthase)
- SHC3 (SHC adaptor protein 3)
- ATXN3 (ataxin 3)
- ATF7IP (activating transcription factor 7 interacting protein)
- CD274 (CD274 molecule)
- WT1 (WT1 transcription factor)
- AFP (alpha fetoprotein)
- GDF1 (growth differentiation factor 1)
- CYP2B6 (cytochrome P450 family 2 subfamily B member 6)
- CYP1A1 (cytochrome P450 family 1 subfamily A member 1)
- PTPRC (protein tyrosine phosphatase receptor type C)
- CGB8 (chorionic gonadotropin subunit beta 8)
- RXFP2 (relaxin family peptide receptor 2)
- POU5F1 (POU class 5 homeobox 1)
- CTAG1A (cancer/testis antigen 1A)
- PPIG (peptidylprolyl isomerase G)
- PLEC (plectin)
- GJA1 (gap junction protein alpha 1)
- SHBG (sex hormone binding globulin)
- ARTN (artemin)
- SLC16A5 (solute carrier family 16 member 5)
- GTF2H1 (general transcription factor IIH subunit 1)
- CCNA1 (cyclin A1)
- PPP1R13L (protein phosphatase 1 regulatory subunit 13 like)
- UGT1A1 (UDP glucuronosyltransferase family 1 member A1)
- KHDRBS1 (KH RNA binding domain containing, signal transduction associated 1)
- MDM2 (MDM2 proto-oncogene)
- KLK14 (kallikrein related peptidase 14)
- HDAC1 (histone deacetylase 1)
- CGA (glycoprotein hormones, alpha polypeptide)
- TP53 (tumor protein p53)
- ERCC1 (ERCC excision repair 1, endonuclease non-catalytic subunit)
- DLK1 (delta like non-canonical Notch ligand 1)
- ERCC2 (ERCC excision repair 2, TFIIH core complex helicase subunit)
- ESR2 (estrogen receptor 2)
- AGRP (agouti related neuropeptide)
- CLU (clusterin)
- TNFSF10 (TNF superfamily member 10)
- SLCO1B3 (solute carrier organic anion transporter family member 1B3)
